Organism: Homo sapiens
Source: ChEA3 tissue library, skin
Content: genes co-expressed with the factor in samples of this tissue

Co-expressed genes (300):
VRTN, GAL3ST3, ALPL, CLDN6, SYT6, YBX2, ZIC3, KIF1A, CCDC92B, CNMD, IGLON5, SLC7A3, CENPVL1, RP11-141O19.1, C13orf42, COL26A1, JPH4, PHC1, GALNT17, FGFR4, LY6L, GABRB3, PODXL, PDZD4, SYT3,
NMRK2, OTX2, ZIC2, CHST4, RCOR2, PABPC1L2B, PRKCG, CAMKV, C19orf84, GRIK5, RBPMS2, UNC5D, PHC1P1, ADD2, CRIPTO, USP44, JPH3, ZDHHC19, RIMS4, LRFN2, SCN4A, TERF1, RP1-302G2.5, SNRPN, PROKR1,
SMPDL3B, HES3, ARID3B, SEPHS1, TMEFF1, TUNAR, TAFA4, ZFP42, MSX2P1, RP11-392E22.3, N4BP3, ZDHHC22, CACNG5, CHST8, KLHDC7A, LIN28B, GPC4, KIRREL2, LRRN1, CNTNAP2, PHF21B, CRIP3, GRID2, HTR1A, ATP1A2,
UCMA, LHFPL4, LINGO1, LIN28A, DPEP3, CHST13, PRDM14, NLGN4X, ECEL1P1, SALL4, EPHA1, ZIC5, GDF3, B3GNT7, AASS, PLPPR3, SLC2A3, CYP2S1, EPHA8, NKAIN1, PALM3, GLDC, ADCY5, CRYGEP, UNC13A,
ITLN2, GH2, HRH3, PDYN, NNAT, ENTREP2, ANKRD24, APELA, FAM163B, VASH2, FIMP1, SLC16A1, TRIM71, BEND4, PROM1, ATP1A3, IGSF1, CENPVL3, RAB17, CBX2, KIF5C, LARP7, CACNA2D2, C16orf96, KLKB1,
SYNDIG1L, LL0XNC01-16G2.1, PTPN5, PIPOX, TMEM82, LARGE2, MFSD6L, POLR3G, FAM131B, BHLHA9, FZD5, LAPTM4B, RP11-240B13.2, BNIP3P9, ANOS1, PRSS46P, RP11-554D14.2, UGP2, MAGEL2, IGSF21, CD200, IGFBP2, CECR2, SCG3, ADCYAP1R1,
LRRK1, OGDHL, DNMT3B, LPCAT1, GET1P1, MCRIP2P1, SINHCAF, L1TD1, PRSS50, TMEM132B, NR6A1, FRAS1, GABRA5, SALL2, ROR1, FEZF1, HCN4, UGT3A2, JARID2, KDR, PRR36, KCNK5, SCAMP5, PROKR2, SYT4,
PDE9A, RP11-284L19.1, NLN, MYCLP1, MSH2, CALB1, TACR3, KCNG3, CGN, MMP25, RASL11B, DPPA4, UTF1, AMBP, PRM1, ACVR2B, VWDE, PSIP1, CELSR3, CUZD1, EIF4E1B, ADRA2B, LRRC37A12P, DAZL, PRSS44P,
HTR7, TBX22, FGFBP3, KIF26A, SYT2, RP11-372E1.7, GPC2, CD24, KLHL23, FZD7, NLGN3, ADGRL1, IL17RD, GPR19, LRRC3B, CACNA1I, SLC29A1, IGF2BP1, DGKK, RND2, TEK, NIPSNAP1, B3GALT5, CBS, PIM2,
IGF2BP3, ADCY2, FAM220CP, SYT1, TCEAL5, MMP15, ERBB2, NUP210, PLA2G3, KCNH2, NFE2L3, HTR2C, DPYSL3, FREM2, HHLA1, RPL39L, KCNQ2, CACNG7, TMEM178B, HAPLN4, JADE1, ZNF589, RP5-1155K23.4, SEMA6A, LCK,
ABCB10P1, ERVMER34-1, RP11-420K14.3, TCF7L1, SNAI3, TET1, CRABP1, IQGAP2, RAB3C, RAB11FIP4, ADCY8, AC243734.1, STRBP, GPR20, GRM4, FXYD7, TSPAN33, LA16C-349E11.1, ENHO, NAP1L3, CLDN3, SFRP1, RNF2P1, GHRHR, GRPR,
MSANTD3-TMEFF1, FIGNL2, AF165138.7, GRAMD1A, KCTD8, TUBB2B, TNNI3, HLA-DPB2, CTD-2537I9.19, KCNK12, KLRG2, NUDT10, ADAMTS19, ADAMTS8, TRIM24, PIF1, LAMC3, SLC8A2, TCF15, LOC102724560, RP11-114H24.2, SULT4A1, GABRQ, ALPK3, ANKRD18CP

Transcription factor: ZSCAN10 (zinc finger and SCAN domain containing 10)
